ODF2 (Homo sapiens): relations recorded in MSigDB transcription factor motif sets

ODF2 has its expression controlled by E4F1; ELK1; HNF1A; HOXA9; LEF1; MAZ; MEIS1; MYB; PAX4; PITX2; SP1; YY1.